GO term: vesicle coat
Species: Mus musculus
Database: Gene Ontology annotations
Description: A membrane coat found on a coated vesicle.
Identifier: GO:0030120
Parent terms: is a membrane coat; part of coated vesicle membrane
Child terms with annotated genes: clathrin vesicle coat (35); COPI vesicle coat (12); COPII vesicle coat (15)
Aspect: cellular component
Evidence codes: IEA electronic annotation; ISO sequence orthology

Genes annotated directly (3):
- Trf (transferrin): part of, ISO PMID:22792322
- Sec31b (SEC31 homolog B, COPII coat complex component): part of, IEA; ISO PMID:22792322
- Sec31a (SEC31 homolog A, COPII coat complex component): part of, IEA; ISO PMID:22792322

Further genes annotated to more specific terms (60):
- Aftph (aftiphilin)
- Ap1b1 (adaptor protein complex AP-1, beta 1 subunit)
- Ap1g1 (adaptor protein complex AP-1, gamma 1 subunit)
- Ap1g2 (adaptor protein complex AP-1, gamma 2 subunit)
- Ap1m1 (adaptor-related protein complex AP-1, mu subunit 1)
- Ap1m2 (adaptor protein complex AP-1, mu 2 subunit)
- Ap1s1 (adaptor protein complex AP-1, sigma 1)
- Ap1s2 (adaptor-related protein complex 1, sigma 2 subunit)
- Ap1s3 (adaptor-related protein complex AP-1, sigma 3)
- Ap2a1 (adaptor-related protein complex 2, alpha 1 subunit)
- Ap2a2 (adaptor-related protein complex 2, alpha 2 subunit)
- Ap2b1 (adaptor-related protein complex 2, beta 1 subunit)
- Ap2m1 (adaptor-related protein complex 2, mu 1 subunit)
- Ap2s1 (adaptor-related protein complex 2, sigma 1 subunit)
- Arcn1 (archain 1)
- Btbd8 (BTB domain containing 8)
- Cideb (cell death-inducing DNA fragmentation factor, alpha subunit-like effector B)
- Clba1 (clathrin binding box of aftiphilin containing 1)
- Clint1 (clathrin interactor 1)
- Clta (clathrin light chain A)
- Cltb (clathrin light chain B)
- Cltc (clathrin heavy chain)
- Copa (coatomer protein complex subunit alpha)
- Copb1 (coatomer protein complex, subunit beta 1)
- Copb2 (COPI coat complex subunit beta 2)
- Cope (coatomer protein complex, subunit epsilon)
- Copg1 (coatomer protein complex, subunit gamma 1)
- Copg2 (coatomer protein complex, subunit gamma 2)
- Copz1 (coatomer protein complex, subunit zeta 1)
- Copz2 (coatomer protein complex, subunit zeta 2)
- Dipk2a (divergent protein kinase domain 2A)
- Enthd1 (ENTH domain containing 1)
- Epn1 (epsin 1)
- Epn2 (epsin 2)
- Epn3 (epsin 3)
- Eps15 (EGFR pathway substrate 15)
- Klhl12 (kelch-like 12)
- Necap1 (NECAP endocytosis associated 1)
- Necap2 (NECAP endocytosis associated 2)
- Oca2 (oculocutaneous albinism II)
- Pdcd6 (programmed cell death 6)
- Pef1 (penta-EF hand domain containing 1)
- Sar1a (secretion associated Ras related GTPase 1A)
- Sar1b (secretion associated Ras related GTPase 1B)
- Scyl1 (SCY1-like 1 (S. cerevisiae))
- Sec13 (SEC13 homolog, nuclear pore and COPII coat complex component)
- Sec23a (SEC23 homolog A, COPII coat complex component)
- Sec23b (SEC23 homolog B, COPII coat complex component)
- Sec24a (SEC24 homolog A, COPII coat complex component)
- Sec24b (SEC24 homolog B, COPII coat complex component)
- Sec24c (SEC24 homolog C, COPII coat complex component)
- Sec24d (SEC24 homolog D, COPII coat complex component)
- Sgip1 (SH3-domain GRB2-like (endophilin) interacting protein 1)
- Slc18a3 (solute carrier family 18 (vesicular monoamine), member 3)
- Snap91 (synaptosomal-associated protein 91)
- Ston1 (stonin 1)
- Ston2 (stonin 2)
- Synrg (synergin, gamma)
- Tbc1d5 (TBC1 domain family, member 5)
- Tmed3 (transmembrane p24 trafficking protein 3)
